Gastrointestinal Hemorrhage
Homo sapiens, Enrichr library DisGeNET

Set type: genes associated with a disease
Resource: https://www.disgenet.org

Genes (60):
LTF, MVK, RHBDF2, KIT, SDHA, AVP, STK11, KRAS, IL23R, F2, VWF, MSH6, ERAP1, ABCC6, STN1, IL12A-AS1, PMS1, FAH, JAK2, HSD3B7, HLA-B, CSF2, MEFV, ALDOB, ITGA2B,
SDHB, PLOD1, PMS2, MLH1, UBAC2, GFI1B, CCR1, IL12A, PDGFRA, FGG, AGGF1, B2M, IL10, F7, MSH2, FGB, C4A, TLR4, F9, KLRC4, FAS, STAT4, SDHC, CYP7B1, APC,
PIK3CA, LBR, ITGB3, MYH9, MLH3, TGFBR2, FGA, EPCAM, SDHD, FAN1
